Disease: primary ciliary dyskinesia 26
Species: Rattus norvegicus
Database: Alliance of Genome Resources disease annotations
Description: A primary ciliary dyskinesia that is characterized by autosomal recessive inheritance with inner and outer dynein arm defect, neonatal respiratory distress, recurrent upper and lower airway disease, bronchiectasis, and variable occurence of laterality defects and has material basis in homozygous or compound heterozygous mutation in the C21ORF59 gene on chromosome 21q22.
Identifier: DOID:0110627
Synonyms: CFAP298-RELATED DISORDERS; CILD26; primary ciliary dyskinesia 26 with or without situs inversus
Parent terms: is a primary ciliary dyskinesia
Evidence codes: IEA electronic annotation

Associated genes (1):
- Cfap298 (cilia and flagella associated protein 298): implicated via orthology, IEA based on CFAP298 (Hsa)
